Structure: vibrissa epidermal component
Species: Mus musculus
Database: Alliance of Genome Resources curated wild-type expression
Identifier: EMAPA:17763
Parent terms: part of vibrissa
Aspect: anatomical structure

Genes expressed here (110):
- Dsc1 (desmocollin 1): (TS24, RNA in situ) PMID:9404003
- C2cd2 (C2 calcium-dependent domain containing 2): (TS22, RNA in situ) PMID:12466854
- Dsg2 (desmoglein 2): (TS22, RNA in situ) PMID:9404003; (TS23, RNA in situ) PMID:21267068; 1 more
- Morc3 (microrchidia 3): (TS22, RNA in situ) PMID:12466854
- Gpx1 (glutathione peroxidase 1): (TS25, RNA in situ) PMID:15789223
- Scaf4 (SR-related CTD-associated factor 4): (TS22, RNA in situ) PMID:12466854
- Fli1 (Fli1 proto-oncogene, ETS transcription factor): (TS22, RNA in situ) PMID:12466854
- Rpl10 (ribosomal protein L10): (TS24, immunohistochemistry) PMID:10234813
- Dsg3 (desmoglein 3): (TS21, RNA in situ) PMID:9404003; (TS24, RNA in situ) PMID:9404003
- Slx9 (SLX9 ribosome biogenesis factor): (TS22, RNA in situ) PMID:12466854
- Wipi2 (WD repeat domain, phosphoinositide interacting 2): (TS23, RNA in situ) PMID:21267068
- Ifnar1 (interferon (alpha and beta) receptor 1): (TS22, RNA in situ) PMID:12466854
- Dsg1a (desmoglein 1 alpha): (TS24, RNA in situ) PMID:9404003; (TS21, RNA in situ) PMID:9404003; 1 more
- Ptch1 (patched 1): (TS22, RNA in situ) PMID:10742113
- Ctnnb1 (catenin beta 1): (TS22, immunohistochemistry) PMID:11731231
- Il16 (interleukin 16): (TS23, RNA in situ) PMID:21267068
- Eva1c (eva-1 homolog C): (TS22, RNA in situ) PMID:12466854
- Dsc2 (desmocollin 2): (TS21, RNA in situ) PMID:9404003; (TS22, RNA in situ) PMID:9404003
- Sdc1 (syndecan 1): (TS23, immunohistochemistry) PMID:2015796; (TS21, immunohistochemistry) PMID:19427408
- Rala (Ras like proto-oncogene A): (TS24, RNA in situ) PMID:11025226
- Tbx18 (T-box18): (TS23, RNA in situ) PMID:21267068
- Gpx7 (glutathione peroxidase 7): (TS23, RNA in situ) PMID:21267068
- Gli1 (GLI-Kruppel family member GLI1): (TS22, RNA in situ) PMID:8150204
- Pknox1 (Pbx/knotted 1 homeobox): (TS22, RNA in situ) PMID:12466854
- Atp6v1b1 (ATPase, H+ transporting, lysosomal V1 subunit B1): (TS23, RNA in situ) PMID:21267068
- Atp5pf (ATP synthase peripheral stalk subunit F6): (TS22, RNA in situ) PMID:12466854
- Jag2 (jagged 2): (TS24, RNA in situ) PMID:9486542
- Slc19a1 (solute carrier family 19 (folate transporter), member 1): (TS22, RNA in situ) PMID:12466854
- Chaf1b (chromatin assembly factor 1, subunit B): (TS22, RNA in situ) PMID:12466854
- Pdgfc (platelet-derived growth factor, C polypeptide): (TS24, immunohistochemistry) PMID:11744381
- Cfap298 (cilia and flagella associate protien 298): (TS22, RNA in situ) PMID:12466854
- Pbx1 (pre B cell leukemia homeobox 1): (TS21, immunohistochemistry) PMID:11118899
- Ubash3a (ubiquitin associated and SH3 domain containing, A): (TS22, RNA in situ) PMID:12466854
- Ripk4 (receptor-interacting serine-threonine kinase 4): (TS22, RNA in situ) PMID:12466854
- Alcam (activated leukocyte cell adhesion molecule): (TS21, RNA in situ) PMID:10906467; (TS22, RNA in situ) PMID:10906467; 2 more
- Tmprss3 (transmembrane protease, serine 3): (TS22, RNA in situ) PMID:12466854
- Psmg1 (proteasome (prosome, macropain) assembly chaperone 1): (TS22, RNA in situ) PMID:12466854
- Trps1 (transcriptional repressor GATA binding 1): (TS24, immunohistochemistry) PMID:18713754; (TS26, immunohistochemistry) PMID:18713754
- Pttg1ip (pituitary tumor-transforming 1 interacting protein): (TS22, RNA in situ) PMID:12466854
- Cbr3 (carbonyl reductase 3): (TS22, RNA in situ) PMID:12466854
- Setd4 (SET domain containing 4): (TS22, RNA in situ) PMID:12466854
- Tcf7l1 (transcription factor 7 like 1 (T cell specific, HMG box)): (TS22, immunohistochemistry) PMID:11731231
- Gabpa (GA repeat binding protein, alpha): (TS22, RNA in situ) PMID:12466854
- Aire (autoimmune regulator): (TS22, RNA in situ) PMID:12466854
- Itga9 (integrin alpha 9): (TS25, immunohistochemistry) PMID:8601035
- Trpm2 (transient receptor potential cation channel, subfamily M, member 2): (TS22, RNA in situ) PMID:12466854
- Son (Son DNA binding protein): (TS22, RNA in situ) PMID:12466854
- Hs6st1 (heparan sulfate 6-O-sulfotransferase 1): (TS22, RNA in situ) PMID:15499561
- Hunk (hormonally upregulated Neu-associated kinase): (TS22, RNA in situ) PMID:12466854
- Smim11 (small integral membrane protein 11): (TS22, RNA in situ) PMID:12466854
- Pwp2 (PWP2 periodic tryptophan protein homolog (yeast)): (TS22, RNA in situ) PMID:12466854
- Krt5 (keratin 5): (TS23, immunohistochemistry) PMID:16410075; (TS26, immunohistochemistry) PMID:16410075
- Brwd1 (bromodomain and WD repeat domain containing 1): (TS22, RNA in situ) PMID:12466854
- Cstb (cystatin B): (TS22, RNA in situ) PMID:12466854
- Dsc3 (desmocollin 3): (TS24, RNA in situ) PMID:9404003; (TS21, RNA in situ) PMID:9404003; 1 more
- Krtap11-1 (keratin associated protein 11-1): (TS22, RNA in situ) PMID:12466854
- Cct8 (chaperonin containing TCP1 subunit 8): (TS22, RNA in situ) PMID:12466854
- Bmp2 (bone morphogenetic protein 2): (TS22, RNA in situ) PMID:7589793; (TS21, RNA in situ) PMID:7589793
- Tcf7l2 (transcription factor 7 like 2, T cell specific, HMG box): (TS22, immunohistochemistry) PMID:11731231
- Vps26c (VPS26 endosomal protein sorting factor C): (TS22, RNA in situ) PMID:12466854
- Trp63 (transformation related protein 63): (TS26, immunohistochemistry) PMID:16410075; (TS23, immunohistochemistry) PMID:16410075
- Fbln1 (fibulin 1): (TS21, RNA in situ) PMID:8850569
- Ralb (Ras like proto-oncogene B): (TS24, RNA in situ) PMID:11025226
- Shc4 (SHC (Src homology 2 domain containing) family, member 4): (TS25, immunohistochemistry) PMID:21117147
- Bmp4 (bone morphogenetic protein 4): (TS22, RNA in situ) PMID:7589793; (TS21, RNA in situ) PMID:7589793
- Mettl16 (methyltransferase 16, N6-methyladenosine): (TS23, RNA in situ) PMID:21267068
- Cryaa (crystallin, alpha A): (TS22, RNA in situ) PMID:12466854
- Dyrk1a (dual-specificity tyrosine phosphorylation regulated kinase 1a): (TS22, RNA in situ) PMID:12466854
- Urb1 (URB1 ribosome biogenesis 1 homolog (S. cerevisiae)): (TS22, RNA in situ) PMID:12466854
- 2900026A02Rik (RIKEN cDNA 2900026A02 gene): (TS23, RNA in situ) PMID:21267068
- Fgfr2 (fibroblast growth factor receptor 2): (TS24, RNA in situ) PMID:7655084
- Ifngr2 (interferon gamma receptor 2): (TS22, RNA in situ) PMID:12466854
- Tgfb2 (transforming growth factor, beta 2): (TS22, RNA in situ) PMID:2015789
- Cbr1 (carbonyl reductase 1): (TS22, RNA in situ) PMID:12466854
- Krt26 (keratin 26): (TS23, RNA in situ) PMID:21267068
- Uqcrb (ubiquinol-cytochrome c reductase binding protein): (TS23, RNA in situ) PMID:21267068
- Memo1 (mediator of cell motility 1): (TS22, RNA in situ) PMID:12466854
- Pofut2 (protein O-fucosyltransferase 2): (TS22, RNA in situ) PMID:12466854
- Hmcn2 (hemicentin 2): (TS22, RNA in situ) PMID:34504132
- Ifnar2 (interferon (alpha and beta) receptor 2): (TS22, RNA in situ) PMID:12466854
- Firre (functional intergenic repeating RNA element): (TS23, RNA in situ) PMID:21267068
- Paxbp1 (PAX3 and PAX7 binding protein 1): (TS22, RNA in situ) PMID:12466854
- Cldn14 (claudin 14): (TS22, RNA in situ) PMID:12466854
- Galnt1 (polypeptide N-acetylgalactosaminyltransferase 1): (TS22, RNA in situ) PMID:11159923
- Gart (phosphoribosylglycinamide formyltransferase): (TS22, RNA in situ) PMID:12466854
- Hmgn1 (high mobility group nucleosomal binding domain 1): (TS22, RNA in situ) PMID:12466854
- Tmprss15 (transmembrane protease, serine 15): (TS22, RNA in situ) PMID:12466854
- App (amyloid beta precursor protein): (TS22, RNA in situ) PMID:12466854
- Cfap410 (cilia and flagella associated protein 410): (TS22, RNA in situ) PMID:12466854
- Bmp7 (bone morphogenetic protein 7): (TS22, RNA in situ) PMID:7605753
- Htra1 (HtrA serine peptidase 1): (TS22, RNA in situ) PMID:14973287; (TS26, immunohistochemistry) PMID:14973287
- Shh (sonic hedgehog signaling molecule): (TS21, RNA in situ) PMID:7589793; (TS22, RNA in situ) PMID:10050855; 2 more
- Lss (lanosterol synthase): (TS22, RNA in situ) PMID:12466854
- Galnt10 (polypeptide N-acetylgalactosaminyltransferase 10): (TS22, RNA in situ) PMID:11159923
- Ube4a (ubiquitination factor E4A): (TS23, RNA in situ) PMID:21267068
- Btg3 (BTG anti-proliferation factor 3): (TS22, RNA in situ) PMID:12466854
- Adamts20 (ADAM metallopeptidase with thrombospondin type 1 motif 20): (TS26, RNA in situ) PMID:12925592
- Arf4 (ARF GTPase 4): (TS23, RNA in situ) PMID:21267068
- Ripply3 (ripply transcriptional repressor 3): (TS22, RNA in situ) PMID:12466854
- Fyttd1 (forty-two-three domain containing 1): (TS23, RNA in situ) PMID:21267068
- Atp5po (ATP synthase peripheral stalk subunit OSCP): (TS22, RNA in situ) PMID:12466854
- Nutf2 (nuclear transport factor 2): (TS23, RNA in situ) PMID:21267068
- Ndufv3 (NADH:ubiquinone oxidoreductase core subunit V3): (TS22, RNA in situ) PMID:12466854
- Trp53 (transformation related protein 53): (TS24, RNA in situ) PMID:1821855
- Zfp750 (zinc finger protein 750): (TS23, RNA in situ) PMID:21267068
- Mki67 (antigen identified by monoclonal antibody Ki 67): (TS26, immunohistochemistry) PMID:16410075; (TS22, immunohistochemistry) PMID:11731231
- Spatc1l (spermatogenesis and centriole associated 1 like): (TS22, RNA in situ) PMID:12466854
- Sostdc1 (sclerostin domain containing 1): (TS21, RNA in situ) PMID:22509524
- Il10rb (interleukin 10 receptor, beta): (TS22, RNA in situ) PMID:12466854
- Mcm3ap (minichromosome maintenance complex component 3 associated protein): (TS22, RNA in situ) PMID:12466854
